# gaps

Organism: Homo sapiens
Source: Harmonizome dataset GeneRIF Biological Term Annotations
Set type: biological term
Association: gene-biological term associations from literature-supported statements describing functions of genes
Measurement: association by literature curation

Genes (25):
- NOX5 (NADPH oxidase 5)
- VEGFA (vascular endothelial growth factor A)
- RP2 (RP2 activator of ARL3 GTPase)
- TFF3 (trefoil factor 3)
- EGFR (epidermal growth factor receptor)
- RHOA (ras homolog family member A)
- ATMIN (ATM interactor)
- H2AX (H2A.X variant histone)
- BRCA2 (BRCA2 DNA repair associated)
- FRA16D (fragile site, aphidicolin type, common, fra(16)(q23.2))
- FLT1 (fms related receptor tyrosine kinase 1)
- KDR (kinase insert domain receptor)
- RAB8A (RAB8A, member RAS oncogene family)
- EME2 (essential meiotic structure-specific endonuclease subunit 2)
- XRCC4 (X-ray repair cross complementing 4)
- GABARAPL2 (GABA type A receptor associated protein like 2)
- BRCA1 (BRCA1 DNA repair associated)
- EGF (epidermal growth factor)
- POLL (DNA polymerase lambda)
- MUS81 (MUS81 structure-specific endonuclease subunit)
- ARHGAP1 (Rho GTPase activating protein 1)
- EXO1 (exonuclease 1)
- AICDA (activation induced cytidine deaminase)
- LIG4 (DNA ligase 4)
- CDH5 (cadherin 5)
